GO term: lipopolysaccharide-mediated signaling pathway
Species: Sus scrofa
Database: Gene Ontology annotations
Description: The series of molecular signals initiated by the binding of a lipopolysaccharide (LPS) to a receptor on the surface of a target cell, and ending with the regulation of a downstream cellular process, e.g. transcription. Lipopolysaccharides are major components of the outer membrane of Gram-negative bacteria, making them prime targets for recognition by the immune system.
Identifier: GO:0031663
Synonyms: lipopolysaccharide-mediated signalling pathway; LPS-mediated signaling pathway
Parent terms: is a cell surface receptor signaling pathway; part of cellular response to lipopolysaccharide
Aspect: biological process
Evidence codes: IBA biological aspect of ancestor; IEA electronic annotation; ISS sequence or structural similarity

Genes annotated directly (3):
- NFKBIA (NFKB inhibitor alpha): involved in, ISS
- CD6 (CD6 molecule): involved in, IBA; IEA
- IRAK1 (interleukin 1 receptor associated kinase 1): involved in, IBA; IEA

Genes annotated directly: involved in, IEA (12):
GSK3A, JAK2, LBP, LY96, MALT1, PLCG2, PTAFR, SCARB1, TLR1, TLR2, TLR4, TLR6

Genes annotated directly: involved in, IBA (4):
BPI, IRAK2, IRAK4, TRAF6
